Organism: Arabidopsis thaliana
Source: Gene Ontology annotations
Aspect: biological process
Evidence codes: IDA direct assay; IEA electronic annotation; IGI genetic interaction; IMP mutant phenotype

Genes annotated directly (12):
- AT4G29920 (Double Clp-N motif-containing P-loop nucleoside triphosphate hydrolases superfamily protein): acts upstream of or within, IGI with AT5G57130 PMID:28267232
- NRT1.9 (Major facilitator superfamily protein): acts upstream of or within, IMP PMID:21571952
- OPS (LOW protein: UPF0503-like protein, putative (DUF740)): acts upstream of or within, IMP PMID:22395740
- NAS4 (nicotianamine synthase 4): acts upstream of or within, IGI with NAS4, NAS1, NAS2 PMID:22706286 | involved in, IEA
- BRL2 (BRI1-like 2): acts upstream of or within, IDA PMID:12417696
- NAKR1: acts upstream of or within, IMP PMID:21193571
- NAS2 (nicotianamine synthase 2): acts upstream of or within, IGI with NAS3, NAS4, NAS1 PMID:22706286 | involved in, IEA
- NAS3 (nicotianamine synthase 3): acts upstream of or within, IGI with NAS4, NAS1, NAS2 PMID:22706286 | involved in, IEA
- GAI (GRAS family transcription factor family protein): acts upstream of or within, IMP PMID:15773853
- CalS7 (glucan synthase-like 7): acts upstream of or within, IMP PMID:21098675
- AT5G57130 (Clp amino terminal domain-containing protein): acts upstream of or within, IGI with AT4G29920 PMID:28267232
- NAS1 (nicotianamine synthase 1): acts upstream of or within, IGI with NAS3, NAS3, NAS2 PMID:22706286 | involved in, IEA

Further genes annotated to more specific terms (9):
- AAP2 (amino acid permease 2)
- ANNAT1 (annexin 1)
- ANNAT2 (annexin 2)
- AT5G53730 (Late embryogenesis abundant (LEA) hydroxyproline-rich glycoprotein family)
- GTR1 (Major facilitator superfamily protein)
- GTR2 (Major facilitator superfamily protein)
- HPT1 (homogentisate phytyltransferase 1)
- OPT3 (oligopeptide transporter)
- VTE1 (tocopherol cyclase, chloroplast / vitamin E deficient 1 (VTE1) / sucrose export defective 1 (SXD1))

GO term: phloem transport
The directed movement of substances, into, out of or within the phloem during long distance transport between source and sink tissues.
Identifier: GO:0010233
Parent terms: is a vascular transport
Child terms with annotated genes: phloem loading (7); phloem unloading (2); xylem-to-phloem iron transport (1)
